GO term: non-motile cilium
Species: Mus musculus
Database: Gene Ontology annotations
Description: A cilium which may have a variable array of axonemal microtubules but does not contain molecular motors.
Identifier: GO:0097730
Synonyms: immotile cilium; nonmotile cilium
Parent terms: is a cilium
Child terms with annotated genes: 9+0 non-motile cilium (166); 9+2 non-motile cilium (13); non-motile cilium membrane (9)
Aspect: cellular component
Evidence codes: IBA biological aspect of ancestor; IDA direct assay; IEA electronic annotation; IMP mutant phenotype; ISO sequence orthology; ISS sequence or structural similarity

Genes annotated directly (31):
- Pgr15l (G protein-coupled receptor 15-like): located in, IDA PMID:24316073
- Sstr3 (somatostatin receptor 3): located in, IDA PMID:18334641; IDA PMID:22832925; IDA (part of neuron; part of hypothalamus) PMID:23029470; IDA (part of neuron; part of piriform cortex) PMID:23029470; 3 more
- Gpr83 (G protein-coupled receptor 83): located in, IDA (part of caudate nucleus) PMID:24316073; IDA (part of accumbens nucleus) PMID:24316073; IDA (part of mammillary body) PMID:24316073; IDA (part of olfactory tubercle) PMID:24316073
- Wdr19 (WD repeat domain 19): located in, IDA PMID:16957054
- Tubg1 (tubulin, gamma 1): located in, IDA (part of photoreceptor cell) PMID:20592197
- Pkd1l1 (polycystic kidney disease 1 like 1): located in, ISS; ISO
- Ano2 (anoctamin 2): located in, IDA (part of olfactory receptor cell; part of vomeronasal organ epithelium) PMID:21516098; IDA (part of ciliated olfactory receptor neuron; part of olfactory epithelium) PMID:21516098
- Gli3 (GLI-Kruppel family member GLI3): located in, IDA PMID:20956384; IEA; ISO
- Ift88 (intraflagellar transport 88): is active in, IBA | located in, IDA (part of limb mesenchyme) PMID:16254602; IDA (part of limb ectoderm) PMID:16254602; IDA (part of limb bud) PMID:16254602
- Rab8a (RAB8A, member RAS oncogene family): located in, IDA (part of inner medullary collecting duct) PMID:19625297; IDA (part of photoreceptor cell) PMID:20592197; IEA; ISO
- Erich3 (glutamate rich 3): located in, ISO
- Mchr1 (melanin-concentrating hormone receptor 1): located in, IDA PMID:18334641; IDA (part of neuron; part of hypothalamus) PMID:23029470; IDA (part of neuron; part of piriform cortex) PMID:23029470; IDA (part of neuron; part of hippocampus CA1) PMID:23029470; 2 more
- Gli1 (GLI-Kruppel family member GLI1): located in, IDA PMID:20956384; IEA
- Npy2r (neuropeptide Y receptor Y2): located in, IDA (part of arcuate nucleus) PMID:24316073
- Qrfpr (pyroglutamylated RFamide peptide receptor): located in, IDA (part of hypothalamus) PMID:24316073
- Galr3 (galanin receptor 3): located in, IDA (part of hypothalamus) PMID:24316073
- Saxo6 (stabilizer of axonemal microtubules 6): located in, IDA (part of fibroblast) PMID:23300604
- Sufu (SUFU negative regulator of hedgehog signaling): located in, IDA PMID:20956384
- Glis2 (GLIS family zinc finger 2): located in, IDA PMID:17618285
- Nphp4 (nephronophthisis 4 (juvenile) homolog (human)): is active in, IBA | located in, IEA
- Cfap69 (cilia and flagella associated protein 69): is active in, IBA | located in, IMP PMID:28495971
- Pkd2 (polycystin 2, transient receptor potential cation channel): located in, IDA (part of metanephros) PMID:12062067
- Gli2 (GLI-Kruppel family member GLI2): located in, IDA PMID:20956384; IEA; ISO
- Rpgrip1 (retinitis pigmentosa GTPase regulator interacting protein 1): located in, IDA (part of photoreceptor cell) PMID:20592197
- Ift140 (intraflagellar transport 140): located in, IDA (part of epithelial cell; part of limb) PMID:24009529
- Kif3a (kinesin family member 3A): is active in, IDA PMID:18497258
- Dnaaf4 (dynein axonemal assembly factor 4): located in, ISO
- Pkd2l1 (polycystic kidney disease 2-like 1): located in, ISS; IEA; ISO
- Mlf1 (myeloid leukemia factor 1): located in, IDA (part of fibroblast) PMID:23300604
- Gucy2d (guanylate cyclase 2d): is active in, IBA | located in, ISO
- Ahi1 (Abelson helper integration site 1): located in, IDA PMID:19625297; IDA (part of inner medullary collecting duct) PMID:19625297; IDA PMID:19718039; IDA (part of inner medullary collecting duct) PMID:19718039

Genes annotated directly: located in, IEA (6):
- Cep89 (centrosomal protein 89)
- Cnga1 (cyclic nucleotide gated channel alpha 1)
- Cnga2 (cyclic nucleotide gated channel alpha 2)
- Cnga3 (cyclic nucleotide gated channel alpha 3)
- Septin2 (septin 2)
- Septin9 (septin 9)

Genes annotated directly: is active in, IBA (6):
Ift122, Arl13b, Ift20, Arl13a, Hyls1, Ttc8

Genes annotated directly: located in, IEA; ISO (4):
Drd2, Bbs4, Drd5, Drd1

Further genes annotated to more specific terms (159):
Abca4 Adcy3 Adgrv1 Alpk1 Ank3 Arl3 Arr3 Atp1a4 Bbs7 Bsg C130074G19Rik Cacna1f Ccdc66 Cdc14a Cdh23 Cdhr1 Cep250 Cep290 Cerkl Cetn1 Cetn2 Cetn3 Cfap410 Cfap96 Cib2
Cnga4 Cngb1 Cngb3 Crb1 D630045J12Rik Dcdc2a Dynll2 Elmod3 Enkd1 Exoc2 Exoc5 Exoc7 Exoc8 Fam161a Galr2 Gnat1 Gnat2 Gnat3 Gnb1 Gnb3 Gnb5 Gngt1 Gngt2 Gpr161 Grk1
Grk2 Grxcr1 Guca1a Guca1b Gucy2e Gucy2f Hnf1a Ift52 Ift57 Ift80 Iftap Impg1 Inha Iqcb1 Kif17 Kifap3 Kncn Lca5 Lyar Magi2 Mak Map1a Map1b Mc4r Mertk
Mkks Myo3b Myo5a Myo7a Myrip Nmur1 Npffr1 Nphp1 Npy5r Nup42 Nxnl1 Ocrl Opn1mw Opn1sw Opn3 Opn5 Pcare Pcdh15 Pcdhb16 Pcdhb22 Pdc Pde6a Pde6b Pde6c Pde6d
Pde6g Pde6h Pex6 Phlpp2 Phyh Pip4k2a Pkhd1 Plekhb1 Prcd Prkca Prlhr Prom1 Prph Prph2 Ptch1 Ptgs1 Ptprk Rab27a Rab37 Rac1 Rapgef4 Rcvrn Rd3 Rgs9 Rgs9bp
Rho Rom1 Rp1 Rp1l1 Rpgr Rpgrip1l Rsph9 Sag Sdccag8 Shank2 Slc24a1 Slc24a2 Slc24a4 Smo Spata7 Sptbn5 Strc Stx3 Tbcc Tiam1 Tmem237 Topors Tsga10ip Ttll4 Ttll5
Ttll6 Ttll7 Tulp1 Tulp3 Ush1c Ush1g Ush2a Vcan Whrn
